negative regulation of meiotic DNA double-strand break formation
Aspergillus nidulans FGSC A4, Gene Ontology annotations

Any process that stops, prevents or reduces the frequency, rate or extent of meiotic DNA double-strand break formation.

Identifier: GO:1903342
Synonyms: down regulation of meiotic DNA double-strand break formation; down-regulation of meiotic DNA double-strand break formation; downregulation of meiotic DNA double-strand break formation
Parent terms: is a negative regulation of cell cycle process; is a negative regulation of DNA metabolic process; is a regulation of meiotic DNA double-strand break formation; is a negative regulation of reproductive process
Regulates: negatively regulates meiotic DNA double-strand break formation
Aspect: biological process
Evidence codes: IEA electronic annotation

Genes annotated directly (1):
- ANIA_03451 (condensin subunit YCS4): involved in, IEA
